Gene set: PMC5050510 F4
Species: Homo sapiens
Database: Enrichr library PFOCR Pathways 2023
Study: PMC5050510
Set type: genes read from a pathway figure of a published paper
Resource: https://pfocr.wikipathways.org/

Genes (24):
A2M, C2, C3, C4A, C4B, C9, CD9, CPB2, CR2, CS, F10, F11, F12, F2, F3, F5, F7, F8, FH, FLNB, PC, PCX, PLG, VWF
